RUNX1 17652178 ChIP-ChIP JURKAT Human
Homo sapiens, Enrichr library ChEA 2022

Study: PMID:17652178
Set type: target genes near binding peaks of a transcription factor in ChIP experiments
Resource: https://maayanlab.cloud/chea3/

Genes (724):
GUK1, RAB43, TRIB1, LHX2, SIDT2, PPP2R5C, FEM1A, RUNX1, STK38L, PRDX1, GALNT6, PITPNB, THRAP3, FOXF2, SLC6A3, LCP1, EMILIN1, ZNF136, HAO1, EVI2A, STEAP2, NUP85, PHF12, VRK2, ATOH8,
ELP3, POLI, RGN, TFEC, SOX4, EN1, GNG12, MET, NME1, HCN1, STK17B, DLL1, SLC17A8, PRKCI, CLPB, SUPT7L, OR2L13, IL18RAP, DMWD, OR52N4, RCN2, ADD3, B3GALT1, CDCA7, CORO7,
TLE4, ICOS, DTNA, ATG3, NUP62, RBPMS, CPSF6, WDR1, CD163L1, ZNF219, RPL41, PEX13, AKT1S1, CABP1, RXRA, VPS37A, EFEMP1, SPAG8, NDUFB6, FZD6, PPARGC1A, CDT1, LEF1, BIRC3, ARHGEF10,
PTK2, TMTC3, RUNX2, IER5, SART3, PTGDR, ETFDH, YBX1, ARHGAP18, R3HDM2, LCP2, SCHIP1, OR1N2, CCT7, RASSF4, CD1B, SLC39A9, KCNIP4, TP53BP2, SON, TBKBP1, HOXB2, PCDHB11, PLCB4, ASCL1,
THOC1, RAD51AP1, PITX2, HOXD12, BDNF, STAU2, HERPUD1, SCML1, CYP51A1, SERPINB8, RAP2B, SAMD3, SAMHD1, ADAMTS1, HMGN4, PGLYRP4, AFF4, ANTXR1, GPSM3, NDFIP1, GRIA2, TREML2, DYNC1I2, NFE2L1, CREBBP,
ZFYVE9, ATF6, ETV1, SMAD5, SIX6, GJA1, CCM2, API5, TRAT1, MRPL32, CACNA1I, GSK3A, SNRPN, ANK3, NFE2L2, ELAVL2, GZMA, PRRG3, KTN1, ATP2B1, NUDT10, PSMA3, DIAPH2, NOG, MTHFD2L,
PDC, TIAM1, CYP24A1, RAB40C, BAZ1B, NNT, ZBP1, TTYH3, NANOS1, SOCS2, MRPS18B, IQGAP2, ARHGAP24, TPM1, CTNND1, TBL1XR1, ACP1, ATP6V0B, LHX1, NCKAP1, CNKSR2, LCK, PTGDS, SFT2D2, STYK1,
DARS2, SUPT16H, CA5B, CD53, PCYT1B, TRAF2, LINS1, CSPP1, SPTAN1, DAPK1, MTA2, CD28, BRD2, HNF4G, SNAP25, FBXW8, RAPH1, BAMBI, SERPINA7, TRPC6, SLC6A14, NEIL1, EIF4E, RRM1, GTF2A1,
MGAT4B, STMN2, PCDH10, NFE2, PSMD11, IL1R2, CEP290, FBXO8, METTL6, UBE2J1, DGAT2, CTTNBP2, COX7C, TRUB2, STIM2, KBTBD6, PLEKHA1, LYSMD2, ASCL4, RPE, CORO6, B3GALT2, SLC38A12, ANXA1, FLT1,
PCNT, SPN, STK17A, OR8K5, GLI3, PRKACA, RHOG, CD1A, CD69, USF1, XPC, HEXIM1, BTRC, CLIC3, HPCAL1, LYST, PJA2, ADORA2A, CLCA1, MYL1, SUCLG1, NPAS4, CCDC28A, RHOJ, PSMB5,
FLI1, ANKRD26, SLC38A2, POU3F3, IL16, CNOT4, TNNI3K, PAX6, HOXD8, KRIT1, ABLIM1, ZNF407, RETNLB, NET1, NMT2, MXRA7, MTMR4, ADIPOR2, PRCC, SDCCAG8, GLIPR1, DHCR24, CLEC2B, GPC5, HERC5,
SNAP91, LZTS2, OSTN, EED, COMMD3, GTF2I, PAX3, DMTF1, PRKACG, RAG2, CSTF2T, LIPG, SRI, ASB5, HMG20A, NAV3, OR51L1, MX2, MAB21L1, PSMA6, ADAMTS19, SLC9D1, HEY1, CHI3L2, CDKN1B,
ORMDL3, NEK11, ZNF225, MAT2B, DLGAP2, HEMGN, NFATC1, NR4A2, TBL1X, PGAM2, DNTT, SMARCAL1, CRLF3, CDC25B, RASSF5, CCPG1, IL6R, LAT2, RNF125, KCNA3, OR5T3, DDX23, CCDC34, LENEP, CKLF,
SLC6A5, LMO2, UVRAG, PYGM, FTL, FUT9, ATG4C, STK16, SERPINE1, ARID5A, STAMBPL1, APBB2, TDRD7, EDN3, ACE2, P2RX1, ZNF224, OR6T1, OR10T2, LATS1, HK2, ZNF233, PEX26, PPP1R16B, CD5L,
EIF5A, MOS, EGR1, HOXA9, ADARB2, SSTR1, IFIT3, IRF2BP2, ZNF337, MKI67, MKRN3, CHM, SNURF, ATP11C, CD3E, HUS1, SMAD3, DDX59, SLC43A3, SHQ1, DIABLO, REG4, CTNNA3, BLZF1, PLAGL1,
ESAM, CDH10, WDR46, ARFGAP1, HHIP, VASP, DMD, RAD21, LRRC25, DCN, RAPGEF6, RORC, ANK2, RFX3, MRO, LRRC41, FAM32A, PRKD2, TCHHL1, RPS15, TLN1, AP2S1, POLR3C, ACVR2A, PPIB,
TRRAP, HELLS, SLC17A7, CTDSP1, RGMB, ZRANB3, ARHGEF12, KLF12, ATP6V0A1, APOL6, GRM3, WSB1, GRK5, FBXW7, VNN2, SCN3A, ITGAL, RAB3GAP1, MAN2A1, KCNAB2, VANGL1, PAPSS1, DYRK1B, UPP2, ARHGEF3,
ST8SIA4, GOLGA2, PTPN14, NPM1, INPP5F, JARID2, SESN3, EIF2S3, DLX2, NAPA, PRR4, FSTL5, CCL1, SLC30A6, PTEN, DEK, DNAJA3, PI16, EMID1, LYZ, RNF168, UBC, WDR44, ACTL6A, TMEM62,
KRT1, LAMC1, XRN1, MRPL12, SET, STAT3, CFLAR, TNFRSF10D, ZMPSTE24, ING4, COQ4, SHMT1, NKD1, MYO18B, ATP13A4, HPS4, HSPA2, SLA, STIM1, TBC1D1, ATRNL1, TMEM69, CCDC57, DPAGT1, SOX17,
WDR36, POU2F1, SLC38A1, GSPT2, FGF13, TNFRSF13C, VPS13A, OR4K17, RAB30, CAPN6, SLC26A9, FOXP2, PRKAB1, AQP3, STIP1, RAB24, CYFIP2, KCNA6, RPL36AL, GPR12, BATF, GRHL3, MRPL22, LIG4, PHC1,
RASL11B, BCL11A, HGF, CASP8, BAIAP2, TAAR1, RAB8B, TAGAP, SOCS7, ZNF665, CEP68, PANX1, PDLIM3, PSIP1, FST, NBEA, FGR, SNRPA, NOL3, CTNNB1, LDHB, CPEB4, CBFA2T3, SEC23B, SNTB2,
TBXAS1, EFNA5, ETV6, LSM8, BOLA1, CSTA, RPS3A, TPM4, RDH10, AP2A2, ITGA4, DNTTIP2, VWCE, KRT10, BUB1, PRDM5, ATP11B, SNAPC3, METTL3, TNFAIP3, EVI2B, ACADM, YY2, MS4A3, BRIP1,
CRYBB3, ARID1A, CREG1, NT5M, ZNF541, KIF2B, NKX2-3, SPTA1, SLC7A8, MTA3, MNAT1, CTH, CAND1, SCRG1, TGM6, NCLN, SSBP4, HSF1, ITGB1, OLIG2, IGFBP7, LY6E, ZHX1, CD164, APC,
KPNA4, CYP2E1, KLHL4, ACOX1, USP44, CLDN9, MYF6, SLC8A1, NSD1, HIPK1, ITLN2, NR3C2, TOX, HMGCR, MAPRE2, SLCO1A2, IGLL1, RPRM, EXPH5, SCFD2, FTSJ3, LRRC1, ZNF133, AAK1, SRPK2,
ANKRD44, OSBPL8, SNAPC1, UBE3C, SF1, CCNI, RORA, EIF1B, GADD45A, RIOK2, PGC, BNC2, CHCHD2, ZBTB7B, POMT1, CRHR1, MRPL24, CORO1A, DSTN, S100A10, RALA, SLC3A2, S100A11, WAS, WDFY3,
CLDN10, PRPF31, ST7L, PCDHB9, GAD2, FUT8, SLIT1, FBXO11, AXIN2, CLASP1, RBMX2, TRIM47, FGFR1, LHX5, CTTN, PRPF40B, GSC, FYN, MAP3K13, DOK5, ZFHX4, EGR2, TEX2, MORC4, TCF12,
PELO, VPS26A, QPCT, ARHGEF2, STX16, CTDP1, CHD2, RHOH, RBM3, EML3, ACSL3, NRK, SH2D1A, PHF20, OGN, TFIP11, OR4K5, PTPN22, CBLL1, RNASE6, ANKRD35, RASA3, TFPT, COLEC11, ARRDC3,
CHD3, MAPDA, MRPL14, EFHC2, ANKRD10, TNFSF4, PDE3B, BMP4, WDR81, VAPA, RAB3D, SMUG1, GLG1, CHMP2B, SPTY2D1, PCM1, DMBT1, ETS1, FUS, TJP1, GRM7, PRKAR1A, GABRA4, NMUR2, CLDN3,
FGF18, FURIN, TTC9C, ASB11, NOX4, ZNF583, STAM, LRCH1, GPR148, DDX3X, PEG3, MCF2L, MARK2, STAG2, NUFIP2, ZMYM4, PCDHB4, HAS3, KIFAP3, CDH12, FGF9, AEBP1, PPP2R5A, ARHGAP6
